Organism: Mus musculus
Source: miEAA, miRTarBase mature

microRNAs (2):
mmu-miR-669e-5p, mmu-miR-544-5p

microRNA set: Fzd2
